Gene list: Increased CD8-positive, Alpha-Beta T Cell Number MP:0008078
Species: Mus musculus
Database: Enrichr library MGI Mammalian Phenotype Level 4 2024
Set type: genes associated with a phenotype
Resource: http://www.informatics.jax.org/

Genes (113):
- Abcg1 (ATP binding cassette subfamily G member 1)
- Adrm1 (adhesion regulating molecule 1 26S proteasome ubiquitin receptor)
- Agtpbp1 (ATP/GTP binding protein 1)
- Akap9 (A kinase anchor protein 9)
- Bbc3 (BCL2 binding component 3)
- Bcl11a (BCL11 transcription factor A)
- Bcl11b (B cell leukemia/lymphoma 11B)
- Bcl2l11 (BCL2 like 11)
- Bcl3 (B cell leukemia/lymphoma 3)
- Bhlhe40 (basic helix-loop-helix family, member e40)
- Blnk (B cell linker)
- Bmf (BCL2 modifying factor)
- Casp8 (caspase 8)
- Ccr2 (C-C motif chemokine receptor 2)
- Cd19 (CD19 antigen)
- Cd274 (CD274 antigen)
- Cd3e (CD3 antigen, epsilon polypeptide)
- Cd4 (CD4 antigen)
- Cd74 (CD74 antigen (invariant polypeptide of major histocompatibility complex, class II antigen-associated))
- Cd79b (CD79B antigen)
- Cd8a (CD8 subunit alpha)
- Cdk6 (cyclin dependent kinase 6)
- Cdkn2a (cyclin dependent kinase inhibitor 2A)
- Ciita (class II transactivator)
- Ccr4 (C-C motif chemokine receptor 4)
- Col3a1 (collagen, type III, alpha 1)
- Cpap (centrosome assembly and centriole elongation protein)
- Ctsl (cathepsin L)
- Dbn1 (drebrin 1)
- Dck (deoxycytidine kinase)
- Dll1 (delta like canonical Notch ligand 1)
- Dnajc11 (DnaJ heat shock protein family (Hsp40) member C11)
- Dock2 (dedicator of cyto-kinesis 2)
- Dpp4 (dipeptidylpeptidase 4)
- Duoxa2 (dual oxidase maturation factor 2)
- E2f1 (E2F transcription factor 1)
- Ebf1 (early B cell factor 1)
- Ebi3 (Epstein-Barr virus induced gene 3)
- Elmo1 (engulfment and cell motility 1)
- Epm2a (epilepsy, progressive myoclonic epilepsy, type 2 gene alpha)
- Ferry3 (FERRY endosomal RAB5 effector complex subunit 3)
- Foxp2 (forkhead box P2)
- Foxp3 (forkhead box P3)
- Gmds (GDP-mannose 4, 6-dehydratase)
- Gpr15 (G protein-coupled receptor 15)
- Havcr1 (hepatitis A virus cellular receptor 1)
- Hells (helicase, lymphoid specific)
- HLA-DQA1
- HLA-DQB1
- Hmgn5 (high-mobility group nucleosome binding domain 5)
- Ifi44 (interferon-induced protein 44)
- Ifnar1 (interferon (alpha and beta) receptor 1)
- Ifng (interferon gamma)
- Ikzf1 (IKAROS family zinc finger 1)
- Il2 (interleukin 2)
- Il2rb (interleukin 2 receptor, beta chain)
- Il6st (interleukin 6 signal transducer)
- Inpp5d (inositol polyphosphate-5-phosphatase D)
- Itgal (integrin alpha L)
- Itgam (integrin alpha M)
- Jak3 (Janus kinase 3)
- Kif15 (kinesin family member 15)
- Klhl6 (kelch-like 6)
- Lgals2 (lectin, galactose-binding, soluble 2)
- Lig4 (ligase IV, DNA, ATP-dependent)
- Mpzl2 (myelin protein zero-like 2)
- Mtor (mechanistic target of rapamycin kinase)
- Myct1 (myc target 1)
- Ncf2 (neutrophil cytosolic factor 2)
- Nckap1l (NCK associated protein 1 like)
- Ncoa3 (nuclear receptor coactivator 3)
- Nedd4 (neural precursor cell expressed, developmentally down-regulated 4)
- Nfkb2 (nuclear factor of kappa light polypeptide gene enhancer in B cells 2, p49/p100)
- Npy1r (neuropeptide Y receptor Y1)
- Nrbp1 (nuclear receptor binding protein 1)
- Nup210 (nucleoporin 210)
- Pdcd1lg2 (programmed cell death 1 ligand 2)
- Pik3c2a (phosphatidylinositol-4-phosphate 3-kinase catalytic subunit type 2 alpha)
- Pip4k2c (phosphatidylinositol-5-phosphate 4-kinase, type II, gamma)
- Pitx3 (paired-like homeodomain transcription factor 3)
- Pla2g2d (phospholipase A2, group IID)
- Prkcb (protein kinase C, beta)
- Prkch (protein kinase C, eta)
- Prkdc (protein kinase, DNA activated, catalytic polypeptide)
- Prmt3 (protein arginine N-methyltransferase 3)
- Ptpn22 (protein tyrosine phosphatase, non-receptor type 22 (lymphoid))
- Ptprc (protein tyrosine phosphatase receptor type C)
- Rac2 (Rac family small GTPase 2)
- Rag1 (recombination activating 1)
- Rel (Rel proto-oncogene, NFKB subunit)
- Rgs3 (regulator of G-protein signaling 3)
- Rorc (RAR-related orphan receptor gamma)
- Rras (RAS oncogene related)
- Rubcn (RUN domain and cysteine-rich domain containing, Beclin 1-interacting protein)
- S1pr1 (sphingosine-1-phosphate receptor 1)
- Sgpl1 (sphingosine phosphate lyase 1)
- Sgsm1 (small G protein signaling modulator 1)
- Sh2d1a (SH2 domain containing 1A)
- Siglec1 (sialic acid binding Ig-like lectin 1, sialoadhesin)
- Sik3 (SIK family kinase 3)
- Spns2 (SPNS lysolipid transporter 2, sphingosine-1-phosphate)
- Spta1 (spectrin alpha, erythrocytic 1)
- Syk (spleen tyrosine kinase)
- Tbx21 (T-box 21)
- Tcf12 (transcription factor 12)
- Tg (thyroglobulin)
- Themis (thymocyte selection associated)
- Tmem127 (transmembrane protein 127)
- Tnf (tumor necrosis factor)
- Tnfaip3 (tumor necrosis factor, alpha-induced protein 3)
- Tnfrsf21 (tumor necrosis factor receptor superfamily, member 21)
- Trib2 (tribbles pseudokinase 2)
- Zbtb7b (zinc finger and BTB domain containing 7B)
